# liver cancer

Organism: Mus musculus
Source: Rat Genome Database disease ontology annotations
Further genes annotated only to more specific terms: 5218
Evidence codes: IAGP association of genotype and phenotype; IEP expression pattern; IMP mutant phenotype; ISO sequence orthology

A hepatobiliary system cancer that is located in the liver.

Genes annotated directly (29):
- Fgfr2 (fibroblast growth factor receptor 2): ISO from ClinVar PMID:10067911
- Pik3ca (phosphatidylinositol-4,5-bisphosphate 3-kinase catalytic subunit alpha): susceptibility, IMP PMID:20583210
- Chuk (conserved helix-loop-helix ubiquitous kinase): ISO PMID:27367027
- Acot12 (acyl-CoA thioesterase 12): ISO PMID:2566591
- Gpt (glutamic pyruvic transaminase, soluble): treatment, ISO PMID:22922605
- Jak2 (Janus kinase 2): severity, IEP PMID:27788478; IMP PMID:27788478
- Ces1d (carboxylesterase 1D): treatment, ISO PMID:27523631
- Il10 (interleukin 10): ISO PMID:30610790
- Slco1a4 (solute carrier organic anion transporter family, member 1a4): IEP PMID:25319454
- Ikbkb (inhibitor of kappaB kinase beta): ISO PMID:27367027
- Hras (Hras proto-oncogene, GTPase): IAGP PMID:9142214
- Ccnd2 (cyclin D2): disease progression, ISO PMID:30308939
- Ikbkg (inhibitor of kappaB kinase gamma): ISO PMID:27367027
- Gpt2 (glutamic pyruvate transaminase (alanine aminotransferase) 2): treatment, ISO PMID:22922605
- Pcna (proliferating cell nuclear antigen): disease progression, ISO PMID:11797828
- Jag1 (jagged 1): treatment, IMP PMID:25311838
- Setd2 (SET domain containing 2): ISO PMID:26172293
- Atm (ataxia telangiectasia mutated): ameliorates, IMP PMID:19919837
- Mapk14 (mitogen-activated protein kinase 14): exacerbates, IMP PMID:17468757
- Slco1b2 (solute carrier organic anion transporter family, member 1b2): IEP PMID:25319454 | disease progression, ISO PMID:21625523
- Aldh2 (aldehyde dehydrogenase 2, mitochondrial): IMP PMID:26150517
- Slco2b1 (solute carrier organic anion transporter family, member 2b1): disease progression, ISO PMID:21625523
- Cdh1 (cadherin 1): IEP PMID:25319454
- Ccnd1 (cyclin D1): disease progression, ISO PMID:11797828
- Ccne1 (cyclin E1): disease progression, ISO PMID:11797828
- Xrcc1 (X-ray repair complementing 1): severity, ISO PMID:30088263
- Krt18 (keratin 18): severity, IMP PMID:27689336
- Abcb11 (ATP-binding cassette, sub-family B member 11): IEP PMID:29651702
- Abca1 (ATP-binding cassette, sub-family A member 1): severity, IMP PMID:30580964

Identifier: DOID:3571
Synonyms: ca liver - primary; cancer of liver; hepatic cancer; malignant hepato-biliary neoplasm; malignant neoplasm of liver; malignant neoplasm of liver, not specified as primary or secondary
Parent terms: is a hepatobiliary system cancer; is a endocrine gland cancer; is a Liver Neoplasms
Child terms with annotated genes: liver carcinoma (5219); hepatoblastoma (47); Liver Metastasis (50)
